GO term: mannosyl-oligosaccharide 1,2-alpha-mannosidase activity
Species: Arabidopsis thaliana
Database: Gene Ontology annotations
Description: Catalysis of the hydrolysis of the terminal (1->2)-linked alpha-D-mannose residues in an oligo-mannose oligosaccharide.
Identifier: GO:0004571
Parent terms: is a mannosyl-oligosaccharide mannosidase activity
Aspect: molecular function
Evidence codes: EXP inferred from experiment; IBA biological aspect of ancestor; IEA electronic annotation

Genes annotated directly (5):
- AT1G27520 (Glycosyl hydrolase family 47 protein): enables, IEA
- AT5G43710 (Glycosyl hydrolase family 47 protein): enables, IEA
- MNS1 (alpha-mannosidase 1): enables, EXP PMID:19914916; IEA; IBA
- MNS2 (alpha-mannosidase 2): enables, EXP PMID:19914916; IEA; IBA
- MNS3 (alpha-mannosidase 3): enables, EXP PMID:20023195; IEA; IBA
